Organism: Saccharomyces cerevisiae S288C
Source: Alliance of Genome Resources disease annotations
Evidence codes: IEA electronic annotation

Associated genes (1):
- MNP1 (mitochondrial 54S ribosomal protein bL12m MNP1): implicated via orthology, IEA based on MRPL12 (Hsa)

Disease: combined oxidative phosphorylation deficiency 45
A combined oxidative phosphorylation deficiency that has material basis in homozygous or compound heterozygous mutation in the MRPL12 gene on chromosome 17q25.3.
Identifier: DOID:0112113
Synonyms: COXPD45; MRPL12-RELATED CONDITION
Parent terms: is a autosomal recessive disease; is a combined oxidative phosphorylation deficiency
